GO term: heart looping
Species: Danio rerio
Database: Gene Ontology annotations
Description: The tube morphogenesis process in which the primitive heart tube loops asymmetrically. This looping brings the primitive heart chambers into alignment preceding their future integration. Heart looping begins with dextral-looping and ends when the main regional divisions of the mature heart and primordium of the great arterial trunks become established preceding septation.
Identifier: GO:0001947
Synonyms: cardiac looping
Parent terms: is a embryonic heart tube morphogenesis; part of determination of heart left/right asymmetry
Aspect: biological process
Evidence codes: IBA biological aspect of ancestor; IDA direct assay; IEA electronic annotation; IGI genetic interaction; IMP mutant phenotype

Genes annotated directly (82):
- pkd2 (polycystic kidney disease 2): acts upstream of or within, IMP PMID:18417723; IMP PMID:9334285
- ep300b (EP300 lysine acetyltransferase b): acts upstream of or within, IGI with ZFIN:ZDB-MRPHLNO-180709-2, ZFIN:ZDB-MRPHLNO-180709-4 PMID:29409755
- smyd4 (SET and MYND domain containing 4): acts upstream of or within, IMP PMID:30110327
- gdf3 (growth differentiation factor 3): acts upstream of or within, IMP PMID:22613031
- popdc2 (popeye domain cAMP effector 2): acts upstream of or within, IMP PMID:22290329
- chrd (chordin): acts upstream of or within, IMP PMID:9334285
- shha (sonic hedgehog signaling molecule a): acts upstream of or within, IDA PMID:9334285
- vdra (vitamin D receptor a): acts upstream of or within, IMP PMID:26797277 | involved in, IEA
- ttc8 (tetratricopeptide repeat domain 8): acts upstream of or within, IMP PMID:16399798
- hace1 (HECT domain and ankyrin repeat containing E3 ubiquitin protein ligase 1): acts upstream of or within, IMP PMID:29024245
- atp6v0d1 (ATPase H+ transporting V0 subunit d1): acts upstream of or within, IGI with ZFIN:ZDB-MRPHLNO-131126-6, ZFIN:ZDB-MRPHLNO-131126-9 PMID:21844891; IMP PMID:21844891
- bbs5 (Bardet-Biedl syndrome 5): acts upstream of or within, IMP PMID:16399798; IMP PMID:24559376 | involved in, IMP PMID:16399798
- scn12aa (sodium channel, voltage gated, type XII, alpha a): acts upstream of or within, IGI with ZFIN:ZDB-MRPHLNO-100616-1, ZFIN:ZDB-MRPHLNO-100616-3 PMID:20339120; IGI with ZFIN:ZDB-MRPHLNO-100616-1, ZFIN:ZDB-MRPHLNO-120105-1 PMID:20339120; IMP PMID:20339120
- nkx2-5 (NK2 homeobox 5): acts upstream of or within, IGI with ZFIN:ZDB-MRPHLNO-090826-10, ZFIN:ZDB-MRPHLNO-090916-1 PMID:19158954
- grk5l (G protein-coupled receptor kinase 5 like): acts upstream of or within, IMP PMID:27618959
- ube2ib (ubiquitin-conjugating enzyme E2Ib): acts upstream of or within, IGI with ZFIN:ZDB-GENO-171005-13, ZFIN:ZDB-MRPHLNO-061227-2 PMID:28285006 | involved in, IEA
- smo (smoothened, frizzled class receptor): acts upstream of or within, IMP PMID:21558385
- invs (inversin): acts upstream of or within, IGI with ZFIN:ZDB-MRPHLNO-080929-3, ZFIN:ZDB-MRPHLNO-120809-2 PMID:22687244
- smad5 (SMAD family member 5): acts upstream of or within, IMP PMID:9334285
- ube2ia (ubiquitin-conjugating enzyme E2Ia): acts upstream of or within, IGI with ZFIN:ZDB-GENO-171005-13, ZFIN:ZDB-MRPHLNO-061227-2 PMID:28285006 | involved in, IEA
- nek8 (NIMA-related kinase 8): acts upstream of or within, IGI with ZFIN:ZDB-MRPHLNO-080929-3, ZFIN:ZDB-MRPHLNO-120809-2 PMID:22687244; IMP PMID:23274954
- tbxta (T-box transcription factor Ta): acts upstream of or within, IMP PMID:9334285
- rad21a (RAD21 cohesin complex component a): acts upstream of or within, IMP PMID:26420840
- zfpm1 (zinc finger protein, FOG family member 1): acts upstream of or within, IMP PMID:16316643
- ppp2r3a (protein phosphatase 2, regulatory subunit B'', alpha): acts upstream of or within, IMP PMID:30481179
- gpr22a (G protein-coupled receptor 22a): acts upstream of or within, IMP PMID:25335082
- pak1 (p21 protein (Cdc42/Rac)-activated kinase 1): acts upstream of or within, IMP PMID:24823378
- cenpf (centromere protein F): involved in, IMP PMID:25564561
- tbx1 (T-box transcription factor 1): acts upstream of or within, IGI with wnt11, ZFIN:ZDB-GENO-980202-1096 PMID:23533583; IGI with ZFIN:ZDB-GENO-130508-3 PMID:23533583; IMP PMID:23533583
- foxn4 (forkhead box N4): involved in, IMP PMID:18347092
- foxk2a (forkhead box K2a): involved in, IEA
- rbm24b (RNA binding motif protein 24b): acts upstream of or within, IMP PMID:22011202
- dzip1 (DAZ interacting zinc finger protein 1): acts upstream of or within, IMP PMID:9334285
- pkp2 (plakophilin 2): acts upstream of or within, IMP PMID:23124967
- tbx2b (T-box transcription factor 2b): acts upstream of or within, IMP PMID:18347092
- bbs4 (Bardet-Biedl syndrome 4): acts upstream of or within, IMP PMID:16399798 | involved in, IMP PMID:16399798
- pdlim7 (PDZ and LIM domain 7): acts upstream of or within, IGI with ZFIN:ZDB-GENO-100524-1 PMID:19895804; IMP PMID:19895804
- cald1b (caldesmon 1b): acts upstream of or within, IMP PMID:19000902
- gsk3ba (glycogen synthase kinase 3 beta, genome duplicate a): acts upstream of or within, IMP PMID:17683539
- mical2b (microtubule associated monooxygenase, calponin and LIM domain containing 2b): involved in, IMP PMID:24440334
- ndrg4 (NDRG family member 4): acts upstream of or within, IMP PMID:18407257
- meis1b (Meis homeobox 1 b): acts upstream of or within, IMP PMID:18656453
- dnaaf11 (dynein axonemal assembly factor 11): acts upstream of or within, IMP PMID:9334285
- atoh8 (atonal bHLH transcription factor 8): acts upstream of or within, IMP PMID:23836893 | involved in, IMP PMID:23836893
- foxk2b (forkhead box K2b): involved in, IEA
- cemip2 (cell migration inducing hyaluronidase 2): involved in, IMP PMID:21896629
- apex1 (apurinic/apyrimidinic endodeoxyribonuclease 1): acts upstream of or within, IMP PMID:16966376
- atp2a2a (ATPase sarcoplasmic/endoplasmic reticulum Ca2+ transporting 2a): acts upstream of or within, IMP PMID:16314582
- hand2 (heart and neural crest derivatives expressed 2): acts upstream of or within, IGI with ZFIN:ZDB-MRPHLNO-130729-9 PMID:27077543
- foxh1 (forkhead box H1): acts upstream of or within, IMP PMID:9334285
- apc (APC regulator of WNT signaling pathway): acts upstream of or within, IMP PMID:19103803
- tbx5a (T-box transcription factor 5a): acts upstream of or within, IMP PMID:12399308; IGI with pdlim7 PMID:19895804; IMP PMID:20413782; IGI with kctd10 PMID:24430697; 2 more
- sap30l (sap30-like): acts upstream of or within, IMP PMID:22821512
- alcama (activated leukocyte cell adhesion molecule a): acts upstream of or within, IMP PMID:23533583
- tbx20 (T-box transcription factor 20): acts upstream of or within, IMP PMID:12397116
- cxxc5a (CXXC finger protein 5a): acts upstream of or within, IGI with hand2, ZFIN:ZDB-MRPHLNO-130729-9 PMID:27077543; IMP PMID:27077543
- spaw (southpaw): acts upstream of or within, IMP PMID:12702646
- tafazzin (tafazzin, phospholipid-lysophospholipid transacylase): acts upstream of or within, IMP PMID:16794186
- popdc1 (popeye domain cAMP effector 1): acts upstream of or within, IMP PMID:32843646
- acvr1l (activin A receptor, type 1 like): acts upstream of or within, IMP PMID:17395172; IMP PMID:9334285
- foxj1b (forkhead box J1b): acts upstream of or within, IMP PMID:19284996 | involved in, IEA
- cep162 (centrosomal protein 162): acts upstream of or within, IMP PMID:23644468
- nucleolin (nucleolin multifunctional protein): acts upstream of or within, IMP PMID:24077883
- rp2 (RP2 activator of ARL3 GTPase): acts upstream of or within, IMP PMID:20729296; IMP PMID:26134862
- dnaaf1 (dynein axonemal assembly factor 1): acts upstream of or within, IMP PMID:18784369; IMP PMID:29228333; IMP PMID:9334285
- chd7 (chromodomain helicase DNA binding protein 7): acts upstream of or within, IMP PMID:22363697
- vdrb (vitamin D receptor b): acts upstream of or within, IMP PMID:26797277 | involved in, IEA
- adap2 (ArfGAP with dual PH domains 2): acts upstream of or within, IMP PMID:24711647
- skia (SKI proto-oncogene a): acts upstream of or within, IMP PMID:23023332
- llgl1 (LLGL scribble cell polarity complex component 1): acts upstream of or within, IMP PMID:32843528
- bmpr2a (bone morphogenetic protein receptor type 2a): acts upstream of or within, IMP PMID:18222420
- rangrf (RAN guanine nucleotide release factor): acts upstream of or within, IMP PMID:26903377
- mkks (MKKS centrosomal shuttling protein): acts upstream of or within, IMP PMID:16399798
- dand5 (DAN domain BMP antagonist family member 5): acts upstream of or within, IMP PMID:15084459
- ccdc40 (coiled-coil domain 40 molecular ruler complex subunit): acts upstream of or within, IMP PMID:9334285 | involved in, IBA
- foxj1a (forkhead box J1a): acts upstream of or within, IMP PMID:19284996 | involved in, IEA
- wnt11f2 (wnt 11, family member 2): acts upstream of or within, IGI with ZFIN:ZDB-GENO-070316-4, ZFIN:ZDB-MRPHLNO-060209-7 PMID:20843857
- cep104 (centrosomal protein 104): acts upstream of or within, IMP PMID:31412255
- wtip (WT1 interacting protein): acts upstream of or within, IMP PMID:27484451
- setdb2 (SET domain bifurcated histone lysine methyltransferase 2): involved in, IMP PMID:20133783
- snx10a (sorting nexin 10a): acts upstream of or within, IGI with ZFIN:ZDB-MRPHLNO-131126-6, ZFIN:ZDB-MRPHLNO-131126-9 PMID:21844891; IMP PMID:21844891
- rbm24a (RNA binding motif protein 24a): acts upstream of or within, IMP PMID:22011202
